Organism: Homo sapiens
Source: Enrichr library Tabula Sapiens
Set type: marker genes of a cell type
Resource: https://tabula-sapiens-portal.ds.czbiohub.org/

Genes (100):
MT-ND4 RPL12 RPS15A RPL15 RPS8 MT-CO2 RPS7 RPL8 MGP ISG15 RPS11 RPL35A MT-CO3 RPL10A JUND RPS9 ZFP36 RPL41 TM4SF1 NFKBIA SPARC S100A6 HLA-A RPL26 KLF2
RPL21 RPL30 MT-ND2 S100A10 RPS18 TMSB4X HSPA1A RPS16 RPS23 A2M RPS15 RPL18A GNAS RPL37 RPL35 RPS6 H3-3B RPS14 RPS4X FOS TMSB10 MT-ND5 CCL21 RPLP1 HLA-E
JUN MT-ATP6 RPL37A GAPDH RPS27A RPS28 MT-ND3 IGFBP7 EIF1 SPARCL1 EEF1A1 RPS24 HLA-C HSP90AA1 TPT1 RPL28 RPS3A RPL7A KLF6 RPL3 RPL39 EMP1 RPL29 RPLP2 RPL34
RPL32 HSP90AB1 RPL13A RPL18 ACTG1 MT-CYB MT-CO1 RPL36 MT2A RPS2 IFITM3 RPL19 B2M RPL14 IFI27 RPL9 RPS19 RPS27 RPS3 RPL11 FTL MYL6 PTMA RPS13 VIM

Gene set: Uterus-endothelial Cell Of Lymphatic Vessel
